# Echovirus E13 VP3

Organism: Homo sapiens
Source: Enrichr library Virus-Host PPI P-HIPSTer 2020
Set type: human proteins that interact, or are predicted to interact, with a virus or viral protein
Resource: http://phipster.org/

Genes (47):
- CFHR1 (complement factor H related 1)
- CD101 (CD101 molecule)
- FN1 (fibronectin 1)
- SELP (selectin P)
- HSPA5 (heat shock protein family A (Hsp70) member 5)
- CFHR3 (complement factor H related 3)
- SRPX (sushi repeat containing protein X-linked)
- GRB2 (growth factor receptor bound protein 2)
- C2 (complement C2)
- EP300 (EP300 lysine acetyltransferase)
- STAT1 (signal transducer and activator of transcription 1)
- ATM (ATM serine/threonine kinase)
- ITGA4 (integrin subunit alpha 4)
- FBLN7 (fibulin 7)
- VCAM1 (vascular cell adhesion molecule 1)
- C4BPB (complement component 4 binding protein beta)
- STAT3 (signal transducer and activator of transcription 3)
- CD55 (CD55 molecule (Cromer blood group))
- FLNA (filamin A)
- BRCA1 (BRCA1 DNA repair associated)
- ICAM1 (intercellular adhesion molecule 1)
- SUMO2 (small ubiquitin like modifier 2)
- CFHR5 (complement factor H related 5)
- CSNK2A1 (casein kinase 2 alpha 1)
- NPM1 (nucleophosmin 1)
- CSNK2A2 (casein kinase 2 alpha 2)
- SVEP1 (sushi, von Willebrand factor type A, EGF and pentraxin domain containing 1)
- SUSD4 (sushi domain containing 4)
- CD46 (CD46 molecule)
- C4BPA (complement component 4 binding protein alpha)
- TTN (titin)
- CFHR2 (complement factor H related 2)
- SEZ6L2 (seizure related 6 homolog like 2)
- SRC (SRC proto-oncogene, non-receptor tyrosine kinase)
- TERF2 (telomeric repeat binding factor 2)
- GABBR1 (gamma-aminobutyric acid type B receptor subunit 1)
- CSMD1 (CUB and Sushi multiple domains 1)
- CSMD2 (CUB and Sushi multiple domains 2)
- CFHR4 (complement factor H related 4)
- APP (amyloid beta precursor protein)
- ICAM4 (intercellular adhesion molecule 4 (Landsteiner-Wiener blood group))
- CD8A (CD8 subunit alpha)
- CFH (complement factor H)
- ITSN1 (intersectin 1)
- CSMD3 (CUB and Sushi multiple domains 3)
- BAG3 (BAG cochaperone 3)
- ATP1B1 (ATPase Na+/K+ transporting subunit beta 1)
